# T-cell acute lymphoblastic leukemia

Organism: Rattus norvegicus
Source: Rat Genome Database disease ontology annotations
Evidence codes: ISO sequence orthology; ISS sequence or structural similarity

An acute lymphoblastic leukemia that is characterized by too many T-cell lymphoblasts found in the bone marrow and blood.

Genes annotated directly (50):
- Bcl10 (BCL10, immune signaling adaptor): ISO from ClinVar
- Zfp36l2 (zinc finger protein 36, C3H type-like 2): ISO from CTD PMID:28671688
- Notch1 (notch receptor 1): ISO from ClinVar PMID:15472075; ISO from CTD PMID:19246562; ISO from CTD PMID:25585350
- Ccnd3 (cyclin D3): ISO from CTD PMID:28671688
- Stat3 (signal transducer and activator of transcription 3): ISO from CTD PMID:19796711
- Cnot3 (CCR4-NOT transcription complex, subunit 3): ISO from CTD PMID:23263491
- Ptpn2 (protein tyrosine phosphatase, non-receptor type 2): ISO from CTD PMID:20473312
- Akr1c3 (aldo-keto reductase family 1, member C3): treatment, ISO PMID:26116659
- Ezh2 (enhancer of zeste 2 polycomb repressive complex 2 subunit): ISO PMID:22431509
- Bax (BCL2 associated X, apoptosis regulator): ISO from ClinVar
- Fbxw7 (F-box and WD repeat domain containing 7): ISO from CTD PMID:19246562
- Rpl10 (ribosomal protein L10): ISO from CTD PMID:23263491
- Kras (KRAS proto-oncogene, GTPase): ISO PMID:23673656
- Nup98 (nucleoporin 98 and 96 precursor): ISO PMID:10477737
- Spi1 (Spi-1 proto-oncogene): ISO from CTD PMID:28671687
- Jak1 (Janus kinase 1): ISO PMID:18559588
- Card11 (caspase recruitment domain family, member 11): ISO PMID:25384343
- Runx1 (RUNX family transcription factor 1): ISO PMID:16051740 | disease progression, ISO PMID:21828118
- Cxcr4 (C-X-C motif chemokine receptor 4): treatment, ISO PMID:26931577
- Phf6 (PHD finger protein 6): ISO from CTD PMID:20228800
- Ptpn11 (protein tyrosine phosphatase, non-receptor type 11): ISO from ClinVar PMID:11992261
- Lmo2 (LIM domain only 2): ISO from CTD PMID:19246562; ISO from CTD PMID:2034676
- Mtor (mechanistic target of rapamycin kinase): ISO from CTD PMID:19246562
- Pdgfra (platelet derived growth factor receptor alpha): ISO PMID:24486648
- Ctcf (CCCTC-binding factor): ISO from CTD PMID:28671688
- Gata2 (GATA binding protein 2): ISO from ClinVar PMID:25741868
- Il7r (interleukin 7 receptor): ISO from CTD PMID:21892159
- Cdkn2a (cyclin-dependent kinase inhibitor 2A): ISO PMID:17507663; ISO PMID:19759355; ISO PMID:23178376; 1 more | disease progression, ISO PMID:16407836
- Rpl5 (ribosomal protein L5): ISO from CTD PMID:23263491; ISO PMID:23263491
- Nbn (nibrin): ISS from MouseDO
- Cdkn2a_v1: ISO PMID:17507663 | disease progression, ISO PMID:16407836
- Lmo1 (LIM domain only 1): ISO from CTD PMID:19246562; ISO from CTD PMID:2034676
- Tlx1 (T-cell leukemia, homeobox 1): ISO from CTD PMID:20972433
- Bcl2 (BCL2, apoptosis regulator): ISO from CTD PMID:23471820
- Stat5b (signal transducer and activator of transcription 5B): ISO from CTD PMID:29200404
- Hmga1 (high mobility group AT-hook 1): ISS from MouseDO
- Tyk2 (tyrosine kinase 2): ISO from CTD PMID:23471820
- Cdkn2a_v2: ISO PMID:19759355 | disease progression, ISO PMID:16407836
- Lyl1 (LYL1, basic helix-loop-helix family member): ISO from OMIM
- Smarca4 (SWI/SNF related BAF chromatin remodeling complex subunit ATPase 4): ISO from CTD PMID:28671688
- Abcg2 (ATP binding cassette subfamily G member 2): ISO from CTD PMID:20019844
- Dnmt3a (DNA methyltransferase 3 alpha): ISO from ClinVar | disease progression, ISO PMID:23341344 | susceptibility, ISO PMID:26072070
- Rpl11 (ribosomal protein L11): ISO PMID:23377281
- Tcl1a (Tcl1 family Akt coactivator A): ISO PMID:10077617
- Mycn (MYCN proto-oncogene, bHLH transcription factor): ISO from CTD PMID:28671688
- Jak3 (Janus kinase 3): ISO PMID:25193870
- Myb (MYB proto-oncogene, transcription factor): ISO from CTD PMID:17435759; ISO from ClinVar PMID:28492532
- Bcl11b (BCL11 transcription factor B): ISO from CTD PMID:20972433
- Tal1 (TAL bHLH transcription factor 1, erythroid differentiation factor): ISO from CTD PMID:19246562
- Stat1 (signal transducer and activator of transcription 1): ISO from CTD PMID:23471820

Further genes annotated to more specific terms (42):
- Cd274 (CD274 molecule)
- Icos (inducible T-cell co-stimulator)
- Ccr7 (C-C motif chemokine receptor 7)
- Ifng (interferon gamma)
- Il4 (interleukin 4)
- Csnk2b (casein kinase 2 beta)
- Il2 (interleukin 2)
- Tnfsf8 (TNF superfamily member 8)
- Fas (Fas cell surface death receptor)
- Prkcb (protein kinase C, beta)
- Irf4 (interferon regulatory factor 4)
- Ifna1 (interferon, alpha 1)
- Cd68 (Cd68 molecule)
- Vav1 (vav guanine nucleotide exchange factor 1)
- Cd86 (CD86 molecule)
- Atm (ATM serine/threonine kinase)
- Tal2 (TAL bHLH transcription factor 2)
- Tp53 (tumor protein p53)
- Birc5 (baculoviral IAP repeat-containing 5)
- Cd28 (Cd28 molecule)
- Cd80 (Cd80 molecule)
- Bmp6 (bone morphogenetic protein 6)
- Hnrnpa2b1 (heterogeneous nuclear ribonucleoprotein A2/B1)
- Cd163 (CD163 molecule)
- Tp73 (tumor protein p73)
- Csnk1a1 (casein kinase 1, alpha 1)
- Gata3 (GATA binding protein 3)
- Foxp3 (forkhead box P3)
- Nras (NRAS proto-oncogene, GTPase)
- Il10 (interleukin 10)
- Csnk2a1 (casein kinase 2 alpha 1)
- Ctla4 (cytotoxic T-lymphocyte-associated protein 4)
- Ikzf2 (IKAROS family zinc finger 2)
- Ccr4 (C-C motif chemokine receptor 4)
- Il5 (interleukin 5)
- Zeb2 (zinc finger E-box binding homeobox 2)
- Il6 (interleukin 6)
- Terf2 (telomeric repeat binding factor 2)
- Fyn (FYN proto-oncogene, Src family tyrosine kinase)
- Cntn2 (contactin 2)
- Gpr183 (G protein-coupled receptor 183)
- Plcg1 (phospholipase C, gamma 1)

Identifier: DOID:5603
Synonyms: acute T-cell leukemia; acute T-cell leukemias; acute T-lymphocytic leukemia; acute T-lymphocytic leukemias; Early T cell progenitor acute lymphoblastic leukemia; MYB-RELATED CONDITION
Parent terms: is a T-cell non-Hodgkin lymphoma; is a acute lymphoblastic leukemia
Child terms with annotated genes: adult T-cell leukemia/lymphoma (45); T-cell large granular lymphocyte leukemia (2); T-cell prolymphocytic leukemia (4); T-cell adult acute lymphocytic leukemia (2)
